# wnt-proteins

Organism: Homo sapiens
Source: Harmonizome dataset Phosphosite Textmining Biological Term Annotations
Set type: biological term
Association: protein-biological term associations by occurrence of biological term in abstracts of publications describing phosphosite on protein
Measurement: association by text-mining

Genes (44):
- DIXDC1 (DIX domain containing 1)
- CREB1 (cAMP responsive element binding protein 1)
- LEF1 (lymphoid enhancer binding factor 1)
- ROR2 (ROR family WNT receptor 2)
- DISC1 (DISC1 scaffold protein)
- MARCKS (myristoylated alanine rich protein kinase C substrate)
- AKT1 (AKT serine/threonine kinase 1)
- AXIN1 (axin 1)
- JUN (Jun proto-oncogene, AP-1 transcription factor subunit)
- CDC73 (cell division cycle 73)
- FZD3 (frizzled class receptor 3)
- MAPK8 (mitogen-activated protein kinase 8)
- RRM2 (ribonucleotide reductase regulatory subunit M2)
- VANGL2 (VANGL planar cell polarity protein 2)
- GSK3B (glycogen synthase kinase 3 beta)
- ATF2 (activating transcription factor 2)
- DDX5 (DEAD-box helicase 5)
- STAT3 (signal transducer and activator of transcription 3)
- MARK3 (microtubule affinity regulating kinase 3)
- LEPR (leptin receptor)
- CTNNB1 (catenin beta 1)
- NCOR2 (nuclear receptor corepressor 2)
- GSK3A (glycogen synthase kinase 3 alpha)
- FOXO1 (forkhead box O1)
- PPP1R1B (protein phosphatase 1 regulatory inhibitor subunit 1B)
- YAP1 (Yes1 associated transcriptional regulator)
- DVL2 (dishevelled segment polarity protein 2)
- TNIK (TRAF2 and NCK interacting kinase)
- KHSRP (KH-type splicing regulatory protein)
- HRAS (HRas proto-oncogene, GTPase)
- CSNK1E (casein kinase 1 epsilon)
- LRP6 (LDL receptor related protein 6)
- SETDB1 (SET domain bifurcated histone lysine methyltransferase 1)
- BMP15 (bone morphogenetic protein 15)
- MAPT (microtubule associated protein tau)
- WBP2 (WW domain binding protein 2)
- ZBED3 (zinc finger BED-type containing 3)
- APC (APC regulator of Wnt signaling pathway)
- WWTR1 (WW domain containing transcription regulator 1)
- TSC2 (TSC complex subunit 2)
- SNAI1 (snail family transcriptional repressor 1)
- TCF7L2 (transcription factor 7 like 2)
- DACT1 (dishevelled binding antagonist of beta catenin 1)
- RORA (RAR related orphan receptor A)
